# NONMMUG019606

Organism: Mus musculus
Source: miEAA, NPInter mature

microRNAs (16):
- mmu-miR-1298-5p
- mmu-miR-146a-5p
- mmu-miR-146b-5p
- mmu-miR-154-5p
- mmu-miR-299a-5p
- mmu-miR-326-3p
- mmu-miR-330-5p
- mmu-miR-34b-5p
- mmu-miR-34c-5p
- mmu-miR-449a-5p
- mmu-miR-449b
- mmu-miR-449c-5p
- mmu-miR-5624-3p
- mmu-miR-6540-5p
- mmu-miR-7239-3p
- mmu-miR-760-3p
